Hematopoietic stem cell, Brain
Homo sapiens, CellMarker 2.0

Cell Ontology: CL:0000037
Papers: Single-cell RNA sequencing reveals B cell-related molecular biomarkers for Alzheimer's disease. Experimental & molecular medicine 2021 (PMID 34880454)
Tissue: Brain
Condition: normal

Marker genes (4):
- NKX3-1 (NK3 homeobox 1): experiment (PMID 34880454)
- HLX (H2.0 like homeobox): experiment (PMID 34880454)
- NCOR2 (nuclear receptor corepressor 2): experiment (PMID 34880454)
- PRNP (prion protein (Kanno blood group)): experiment (PMID 34880454)
